# ACTR2

Organism: Homo sapiens
Source: miEAA, miRTarBase mature

microRNAs (95):
hsa-miR-380-5p, hsa-miR-9500, hsa-miR-4524b-5p, hsa-miR-6822-5p, hsa-miR-3668, hsa-miR-544b, hsa-miR-21-5p, hsa-miR-15b-5p, hsa-miR-103a-3p, hsa-miR-4261, hsa-miR-4673, hsa-miR-4452, hsa-miR-6834-5p, hsa-miR-155-5p, hsa-miR-20b-5p, hsa-miR-6750-5p, hsa-miR-7852-3p, hsa-miR-548f-3p, hsa-miR-6828-5p, hsa-miR-6133, hsa-miR-15a-5p, hsa-miR-2278, hsa-miR-563, hsa-miR-6759-3p, hsa-miR-4799-5p,
hsa-miR-6130, hsa-miR-6129, hsa-miR-4739, hsa-miR-219a-1-3p, hsa-miR-93-5p, hsa-miR-107, hsa-miR-424-5p, hsa-miR-545-5p, hsa-miR-8076, hsa-miR-548a-3p, hsa-miR-3609, hsa-miR-1200, hsa-miR-526b-3p, hsa-miR-646, hsa-miR-6876-5p, hsa-miR-20a-5p, hsa-miR-1321, hsa-miR-6736-3p, hsa-miR-5584-5p, hsa-miR-758-5p, hsa-miR-3074-3p, hsa-miR-7977, hsa-miR-548ar-3p, hsa-miR-154-3p, hsa-miR-3140-3p,
hsa-miR-6127, hsa-miR-3162-5p, hsa-miR-106b-5p, hsa-miR-4653-3p, hsa-miR-7152-5p, hsa-miR-4310, hsa-miR-132-3p, hsa-miR-4294, hsa-miR-4324, hsa-miR-195-5p, hsa-miR-4254, hsa-miR-5582-3p, hsa-miR-6760-5p, hsa-miR-192-5p, hsa-miR-6083, hsa-miR-6838-5p, hsa-miR-548ah-5p, hsa-miR-16-5p, hsa-miR-215-5p, hsa-miR-519d-3p, hsa-miR-4510, hsa-miR-671-5p, hsa-miR-487a-3p, hsa-miR-106a-5p, hsa-miR-17-5p,
hsa-miR-3126-5p, hsa-miR-4645-5p, hsa-miR-548e-3p, hsa-miR-503-5p, hsa-miR-183-3p, hsa-miR-378a-5p, hsa-miR-3688-3p, hsa-miR-135b-3p, hsa-miR-6875-5p, hsa-miR-4796-3p, hsa-miR-497-5p, hsa-miR-4524a-5p, hsa-miR-7157-5p, hsa-miR-3074-5p, hsa-miR-4476, hsa-miR-3690, hsa-miR-218-5p, hsa-miR-5007-3p, hsa-miR-548az-3p, hsa-miR-4756-5p
